Gram-Negative Bacteremia
Homo sapiens, Harmonizome dataset DisGeNET Gene-Disease Associations

Link: https://www.disgenet.org/browser/0/1/0/C0744471
Set type: disease
Association: gene-disease associations curated from genetic association studies
Measurement: genetic association by data aggregation from genome-wide association and other genetic association studies

Genes (8):
CRP, FCAR, IL10, IL6, LBP, MBL2, MIF, TLR4
